Gene list: GOBP_REGULATION_OF_CATABOLIC_PROCESS
Species: Mus musculus
Database: MSigDB 2026.2.Mm, GO biological process
Description: regulation of catabolic process
Exact source: GO:0009894

Members (1083):
A1cf, Abca2, Abcb11, Abcd1, Abcd2, Abhd5, Acacb, Acer2, Acsl5, Actn3, Adam8, Adam9, Adarb2, Adcy10, Adgrb1, Adipoq, Adipor1, Adora1, Adra1a, Adra1b, Adra2a, Adrb2, Adrb3, Agap2, Agbl4,
Ager, Ago1, Ago2, Ago3, Agtpbp1, Aifm1, Akt1, Akt2, Alad, Aldob, Alk, Alkbh5, Ambra1, Amer1, Ang, Ang2, Ang4, Ang5, Angel2, Angptl3, Anks1, Anxa2, Apaf1, Apc, Apex1,
Apoa2, Apoa4, Apoa5, Apobec1, Apoc1, Apoc2, Apoc3, Apoe, Apoh, App, Aqp11, Araf, Arid5a, Arl2, Arnt, Asb11, Asb5, Asb9, Atf6, Atg101, Atg12, Atg13, Atg14, Atg16l1, Atg2a,
Atg4b, Atg5, Atg7, Atm, Atp13a2, Atp2b4, Atp5if1, Atp6v0a1, Atraid, Atxn3, Aurka, Axin1, Axin2, Azin1, Azin2, Bag2, Bag3, Bag5, Bag6, Bax, Bbs7, Bcap29, Bcap31, Bcl2, Bcl2l11,
Becn1, Bid, Bmal1, Bmf, Bnip3, Bnip3l, Bok, Boll, Brf1, Bscl2, Btg2, Btrc, C4bp, C9orf72, Cacng7, Calcoco2, Calcr, Camkk2, Caml, Caprin1, Carhsp1, Cartpt, Casc3, Casp1, Casp3,
Cav1, Cbfa2t3, Cblb, Cbx4, Ccar2, Ccdc22, Ccdc6, Ccny, Cd81, Cdc20, Cdc20b, Cdc37, Cdh1, Cdk1, Cdk16, Cdk5rap3, Cdkn2a, Celf1, Cenatac, Cers1, Cfap161, Chek2, Chfr, Chmp4b, Chmp6,
Cidea, Cidec, Cirbp, Cisd1, Cisd2, CK137956, Clec16a, Cln3, Clstn3, Clu, Cnot1, Cnot2, Cnot3, Cnot4, Cnot6, Cnot6l, Cnot7, Cnot8, Cnot9, Cnr1, Commd1, Cop1, Cpeb3, Cpt1a, Cptp,
Crebrf, Crtc3, Cryba1, Cryz, Csdc2, Csde1, Csnk1a1, Csnk1d, Csnk1e, Csnk2a1, Csnk2a2, Csnk2b, Cst3, Ctsa, Ctsc, Cttn, Cul1, Cul3, Cul4a, Cul4b, Cyp51, Dab2, Dab2ip, Dact1, Daglb,
Dap, Dapk1, Dapl1, Dazl, Dcaf1, Dcaf12, Dcn, Dcp1a, Dcp1b, Dcp2, Dcps, Dda1, Ddb1, Ddit3, Ddit4, Ddrgk1, Ddx49, Dedd, Dele1, Depdc5, Depp1, Deptor, Desi1, Det1, Dffa,
Dffb, Dhrsx, Dhx34, Dhx36, Dhx9, Dicer1, Dis3l2, Disc1, Dkc1, Dlgap1, Dmwd, Dnaaf4, Dnajb2, Dnd1, Dnm1l, Dram1, Dram2, Dtl, Dtx3l, Dvl1, Dxo, Dysf, E2f1, Ecscr, Egf,
Egfr, Egln1, Egln2, Ehmt2, Eif2ak1, Eif3h, Eif4a3, Eif4a3l1, Eif4a3l2, Eif4enif1, Eif4g1, Eif4g2, Eif6, Elapor1, Elavl1, Elavl4, Endog, Endou, Enpp7, Ep300, Epha4, Epm2a, Ercc4, Erfe, Esrrb,
Etfbkmt, Ezr, F8a, Fabp1, Faf1, Fam76b, Fam83d, Fap, Fastk, Fastkd1, Fastkd2, Fastkd3, Fastkd5, Fbll1, Fbp1, Fbxl2, Fbxl20, Fbxl4, Fbxl5, Fbxo11, Fbxo2, Fbxo22, Fbxo32, Fbxo38, Fbxo43,
Fbxo7, Fbxw7, Fbxw8, Fez1, Fez2, Fgf21, Fhit, Fkbp8, Flcn, Flna, Fmc1, Fmn2, Fmr1, Foxf2, Foxk1, Foxk2, Foxo1, Foxo3, Fto, Furin, Fus, Fxr1, Fxr2, Fyco1, Fyn,
Fzr1, Gabarap, Gabarapl2, Gapdhs, Gata4, Gata5, Gba1, Gck, Gclc, Gdnf, Gfap, Gga1, Gga3, Gigyf2, Gimap3, Gimap5, Gipc1, Git1, Gja1, Glmn, Gna12, Gnai3, Golga2, Gpc3, Gpd1,
Gpld1, Gpr137, Gpr137b, Gpsm1, Gpx1, Grin2a, Grin2c, Grsf1, Gsk3a, Gsk3b, Gtpbp1, Gtsf1, Hamp, Hamp2, Hcar1, Hcar2, Hdac4, Hdac6, Helz, Herc1, Herpud1, Hfe, Hif1a, Hipk2, Hk2,
Hmgb1, Hmgcr, Hmox1, Hnf4a, Hnrnpa0, Hnrnpab, Hnrnpd, Hnrnpu, Hpgd, Hpse, Hsd11b1, Hsf1, Hsp90aa1, Hsp90ab1, Hspa1a, Hspa1b, Hspa5, Hspb8, Hspbp1, Htr2a, Htra2, Htt, Huwe1, Idh1, Idua,
Ier3, Ifnb1, Ifng, Igf1, Igf2bp1, Igf2bp2, Igf2bp3, Igfbp3, Igtp, Iigp1, Ikbke, Ikbkg, Il10, Il10ra, Il1b, Il3, Il33, Il4, Il6, Ins1, Ins2, Insr, Irak3, Irgm1, Irgm2,
Irgq, Irs1, Irs2, Itch, Itgb1, Jak2, Jmjd8, Kat2a, Kat2b, Kat5, Kat8, Kcne2, Kdm4a, Kdr, Keap1, Khnyn, Khsrp, Klhl17, Klhl22, Klhl40, L1td1, L3mbtl1, L3mbtl3, Lamp3, Lamtor1,
Laptm4b, Laptm5, Larp1, Larp4b, Lats1, Ldlr, Lep, Lepr, Lin28b, Lonp2, Lpcat1, Lrig2, Lrp1, Lrpprc, Lrrk2, Lrsam1, Lsm1, Lypla1, Lzts1, Mad2l1, Mad2l2, Magoh, Magohb, Map1a, Map2k1,
Map3k7, Mapk15, Mapk3, Mapk8, Mapk9, Mapkapk2, Mapt, Marchf2, Marchf7, Mcl1, Mdm2, Mdm4, Mefv, Meioc, Mettl1, Mettl14, Mettl16, Mettl3, Mettl4, Mex3d, Mfsd2a, Mfsd8, Mgat3, Mib2, Mid2,
Mir144, Mir196a-1, Mir196a-2, Mir196b, Mir1a-1, Mir1a-2, Mir451a, Mir451b, Mir466l, Mir7578, Mlh1, Mlst8, Mlxipl, Mlycd, Moap1, Mov10, Msn, Mt3, Mtch2, Mtcl1, Mtcl2, Mtcl3, Mtdh, Mtln, Mtm1,
Mtmr2, Mtmr9, Mtor, Mul1, Myc, Mycbp2, Myd88, Mylip, Myog, N4bp1, Naf1, Nampt, Nanos1, Nanos2, Nanos3, Nbas, Ncor1, Ndfip1, Ndufa13, Nedd4, Nedd4l, Nell1, Neurl3, Nfe2l1, Nicol1,
Nkd1, Nkd2, Nlrp5, Nlrp6, Nmnat1, Nnt, Noct, Nod1, Nod2, Nop53, Nos2, Npc1, Npm1, Nprl3, Nqo1, Nrbp2, Nrdc, Nrde2, Nrg1, Nsf, Nsun2, Nub1, Nudt15, Nupr1, Nynrin,
Oaz1, Oaz2, Oaz3, Obp2a, Odc1, Ogt, Oma1, Ophn1, Optn, Ormdl3, Osbpl7, P2rx7, Pabir1, Pabir2, Pabpc1, Pabpc4, Pabpn1, Pabpn1l, Pacsin3, Pafah1b2, Paip1, Pak4, Pan2, Pan3, Paqr3,
Park7, Parl, Parn, Patl1, Patl2, Pbk, Pcbp4, Pcsk5, Pcsk9, Pdcl3, Pde12, Pde3b, Pfkfb1, Phax, Phb1, Phf20l1, Phf23, Phka1, Phkb, Phkg2, Pias1, Pias4, Pik3c2a, Pik3c3, Pik3cg,
Pik3r2, Pik3r4, Pim2, Pin1, Pin1rt1, Pink1, Pip4k2a, Pip4k2b, Pip4k2c, Pithd1, Piwil1, Piwil2, Piwil4, Pkd1, Pkp1, Pkp3, Pla2g5, Pla2g6, Plekhf1, Plekhg5, Plekhn1, Plin1, Plin3, Plin5, Plk1,
Plk2, Plk3, Plxnb2, Pml, Pnldc1, Pnpla2, Pnpla5, Pnpt1, Poldip2, Pomc, Ppara, Ppargc1a, Ppef1, Ppp1ca, Ppp1cb, Ppp1r3b, Ppp1r3c, Ppp1r3d, Ppp1r3e, Ppp2ca, Ppp2r3a, Pptc7, Prickle1, Prkaa1, Prkaa2,
Prkaca, Prkag1, Prkag2, Prkag3, Prkcd, Prkce, Prkcg, Prkd1, Prkn, Prmt6, Prr5l, Prrc2a, Prrc2b, Prxl2c, Psen1, Psen2, Psma1, Psma2, Psma3, Psma4, Psma5, Psma6, Psma7, Psmb1, Psmb2,
Psmb3, Psmb4, Psmb5, Psmb6, Psmb7, Psmd1, Psmd10, Psmd14, Psmd2, Psmd3, Psme1, Psme2, Psme3, Psme3ip1, Psmf1, Pten, Ptk2, Ptk2b, Ptpn1, Ptpn22, Ptpn3, Pttg1ip, Pum1, Pum2, Pycard,
Qki, Qrich2, Qsox1, Rab12, Rab26, Rab37, Rab39b, Rab3gap1, Rab3gap2, Rab7, Rab8a, Rack1, Rad23a, Rad23b, Ralb, Rarres2, Rasip1, Rb1cc1, Rbm10, Rbm24, Rbm33, Rbm38, Rbm46, Rbm47, Rbm8a,
Rbx1, Rc3h1, Rc3h2, Rchy1, Rdx, Rela, Rgma, Rgn, Rgp1, Rhbdd1, Rhbdd3, Rhbdf1, Rheb, Ric1, Rida, Rilp, Ripk2, Rmc1, Rnasel, Rnf139, Rnf152, Rnf180, Rnf185, Rnf19a, Rnf31,
Rnf40, Rnf41, Rnf5, Rnft1, Rnft2, Rnh1, Rock1, Rock2, Rpgr, Rpl11, Rpl23, Rpl5, Rps6kb1, Rps7, Rptor, Rraga, Rragb, Rragc, Rragd, Rubcn, Rufy4, Rybp, Samd4, Samd4b, Samd9l,
Scarb1, Scarb2, Scfd1, Scgb1a1, Sco1, Scoc, Sct, Sctr, Sec22b, Secisbp2, Senp1, Serpinb1a, Serpinb1b, Serpine2, Sesn1, Sesn2, Sesn3, Set, Setd2, Sf3b3, Sgms1os1, Sgsm3, Sgta, Sh3bp4, Sh3d19,
Sh3glb1, Sh3rf2, Shh, Sik2, Sirt1, Sirt2, Sirt6, Slc11a1, Slc25a12, Slc25a4, Slc25a5, Slc2a6, Slc35d3, Slc4a1, Slc4a4, Slc7a5, Slfn2, Slirp, Smad3, Smad4, Smarcc1, Smcr8, Smo, Smurf1, Snca,
Snf8, Snrnp70, Snx1, Snx12, Snx18, Snx3, Snx30, Snx33, Snx4, Snx7, Snx9, Socs4, Socs5, Sorl1, Sox17, Sox9, Sptlc1, Sptlc2, Sqstm1, Src, Srebf1, Srsf1, Stat3, Sting1, Stk11,
Stk33, Stk38l, Stub1, Stx5a, Styx, Sufu, Sumo1, Sumo2, Sumo3, Supt5, Supv3l1, Svip, Syk, Syncrip, Taf15, Taf9, Tardbp, Tbc1d14, Tbc1d25, Tbk1, Tbrg4, Tecpr1, Tent2, Tent4a, Tent4b,
Tent5a, Tent5b, Tent5c, Tent5d, Tfeb, Tgfb1i1, Thra, Thrap3, Ticam1, Tigar, Timp1, Timp2, Timp3, Timp4, Tiparp, Tirap, Tlk2, Tlr2, Tlr9, Tmem132a, Tmem168, Tmem259, Tmem39a, Tmem59, Tmem67,
Tmem9, Tmf1, Tmtc3, Tmx1, Tnf, Tnfaip3, Tnfrsf1b, Tnfsf12, Tnrc6a, Tnrc6b, Tnrc6c, Tob1, Tom1, Tomm7, Tpcn1, Tpcn2, Tpt1, Traf2, Traf3ip2, Traf5, Traf6, Traf7, Trdmt1, Trem2, Trex1,
Trf, Trib1, Trib2, Trib3, Trim13, Trim21, Trim23, Trim25, Trim27, Trim3, Trim30a, Trim32, Trim39, Trim40, Trim63, Trim65, Trim67, Trim71, Trim8, Trp53, Trp53inp1, Tsc1, Tsc2, Tspan15, Tspan17,
Tspan5, Tspo, Ttc36, Ttc5, Tut1, Tut4, Tut7, Twist1, Tysnd1, Ubb, Ube2a, Ube2k, Ube2n, Ube2v2, Ube3a, Ubqln1, Ubqln2, Ubqln4, Ubr3, Ubr4, Ubxn1, Ubxn2a, Uchl1, Uchl5, Ufl1,
Ufsp2, Ulk1, Ulk2, Ulk3, Upf1, Upf3a, Usp10, Usp13, Usp14, Usp19, Usp20, Usp25, Usp26, Usp30, Usp33, Usp36, Usp38, Usp5, Usp7, Usp8, Usp9x, Uvrag, Vcp, Vdac1, Vegfa,
Vgll4, Vhl, Vim, Vip, Vps11, Vps13c, Vps13d, Vps28, Vps35, Vsir, Wac, Washc1, Wdr20rt, Wdr24, Wdr4, Wdr41, Wdr45, Wdr6, Wdr91, Wipi1, Wnk1, Wnt1, Wnt10b, Wnt5a, Xbp1,
Xpa, Xpo1, Ybx1, Ybx2, Ythdf1, Ythdf2, Ythdf3, Zar1, Zbtb20, Zbtb7a, Zc3h12a, Zc3h12b, Zc3h12c, Zc3h12d, Zc3h14, Zc3h18, Zc3hav1, Zcchc17, Zdhhc19, Zdhhc2, Zdhhc7, Zer1, Zfand2a, Zfp36, Zfp36l1,
Zfp36l2, Zfp36l3, Zfp418, Zkscan3, Zmpste24, Zp3r, Zswim8, Zyg11b
